Organism: Homo sapiens
Source: Harmonizome dataset CTD Gene-Chemical Interactions
Set type: chemical
Association: gene-chemical associations by manual literature curation
Measurement: association by literature curation

Genes (51):
MYL3, HPSE, PHB1, PPP2R1A, HIF1A, FABP3, PKM, ATP5F1A, AK2, HSPA5, TGFB1, VDAC1, CRYAB, DLAT, MYL2, ETFB, OXCT1, PRDX6, HSF1, ACAT1, CKM, LDHB, C1QBP, ACO2, MDH2,
HSPA9, HSPB6, CAT, GUCY1B1, IDH2, CASP3, XDH, RELA, GUCY1A1, FH, HADH, CYCS, ALDH1A1, SOD2, SUCLG2, ENO1, HSPA8, HSP90AB1, ECH1, MDH1, DES, TNNT2, HSPD1, NFKB1, ECHS1,
SOD1

Set: Xanthine
A purine nucleobase found in humans and other organisms. (Chemical Entities of Biological Interest Ontology, CHEBI_15318)
Link: http://ctdbase.org/detail.go?type=chem&acc=D019820
